microRNA set: PRPSAP1
Species: Homo sapiens
Database: miEAA, NPInter mature

microRNAs (15):
hsa-miR-3184-3p, hsa-miR-626, hsa-miR-26b-3p, hsa-miR-615-3p, hsa-miR-363-3p, hsa-miR-892a, hsa-miR-1202, hsa-miR-490-3p, hsa-miR-548u, hsa-miR-423-5p, hsa-miR-942-5p, hsa-miR-599, hsa-miR-3153, hsa-miR-2053, hsa-miR-16-1-3p
